# nuclear replication fork

Organism: Macaca mulatta
Source: Gene Ontology annotations
Aspect: cellular component
Evidence codes: IBA biological aspect of ancestor; IEA electronic annotation

The Y-shaped region of a nuclear replicating DNA molecule, resulting from the separation of the DNA strands and in which the synthesis of new strands takes place. Also includes associated protein complexes.

Genes annotated directly (9):
- BAZ1B (bromodomain adjacent to zinc finger domain 1B): colocalizes with, IEA
- CARM1 (coactivator associated arginine methyltransferase 1): is active in, IEA
- EME2 (essential meiotic structure-specific endonuclease subunit 2): is active in, IEA
- MCM10 (minichromosome maintenance 10 replication initiation factor): is active in, IBA
- MUS81 (MUS81 structure-specific endonuclease subunit): located in, IEA | is active in, IEA
- PARP1 (poly(ADP-ribose) polymerase 1): is active in, IEA
- SMARCA5 (SWI/SNF related, matrix associated, actin dependent regulator of chromatin, subfamily a, member 5): colocalizes with, IEA
- SMARCAL1 (SWI/SNF related, matrix associated, actin dependent regulator of chromatin, subfamily a like 1): is active in, IBA
- WDHD1 (WD repeat and HMG-box DNA binding protein 1): is active in, IBA

Genes annotated directly: located in, IEA (7):
SMARCAD1, REV1, XRCC3, RAD51C, PCNA, HLTF, ZMIZ2

Genes annotated directly: is active in, IBA | located in, IEA (4):
- ETAA1 (ETAA1 activator of ATR kinase)
- TONSL (tonsoku like, DNA repair protein)
- ZRANB3 (zinc finger RANBP2-type containing 3)
- MMS22L (MMS22 like, DNA repair protein)

Further genes annotated to more specific terms (22):
A0A5F7ZUD2, BCAS2, CDC5L, F7DM39, HELB, LOC719262, PLRG1, POLA1, POLA2, POLD2, POLD3, POLD4, PRIM1, PRIM2, PRPF19, RPA1, RPA2, RPA3, TIMELESS, TIPIN, TWNK, XPA

Identifier: GO:0043596
Parent terms: is a replication fork; part of nuclear chromosome
Child terms with annotated genes: replication fork protection complex (2); nuclear replisome (22)
